Neprilysin-like metalloendopeptidases (NEPL)
Drosophila melanogaster, FlyBase gene groups

Identifier: FBgg0000964
Parent terms: subgroup of Metallo-type non-peptidase homologs (M-NPH); subgroup of M13 metalloendopeptidases (M13)

Members (21):
- frma (fra mauro)
- goe (gone early)
- Nepl10 (Neprilysin-like 10)
- Nepl11 (Neprilysin-like 11)
- Nepl12 (Neprilysin-like 12)
- Nepl13 (Neprilysin-like 13)
- Nepl14 (Neprilysin-like 14)
- Nepl15 (Neprilysin-like 15)
- Nepl16 (Neprilysin-like 16)
- Nepl17 (Neprilysin-like 17)
- Nepl18 (Neprilysin-like 18)
- Nepl19 (Neprilysin-like 19)
- Nepl20 (Neprilysin-like 20)
- Nepl21 (Neprilysin-like 21)
- Nepl3 (Neprilysin-like 3)
- Nepl4 (Neprilysin-like 4)
- Nepl5 (Neprilysin-like 5)
- Nepl6 (Neprilysin-like 6)
- Nepl7 (Neprilysin-like 7)
- Nepl8 (Neprilysin-like 8)
- Nepl9 (Neprilysin-like 9)
